Set: MZT1
Species: Homo sapiens
Database: Enrichr library BioPlex 2017
Set type: proteins that physically interact with the named protein or belong to its complex
Resource: http://bioplex.hms.harvard.edu/

Genes (10):
TUBGCP6 PCNT TUBGCP2 TUBG1 MZT2B NME7 MZT2A TUBGCP4 TUBGCP3 TUBGCP5
